Organism: Danio rerio
Source: FishEnrichr library Anatomy GeneRIF Predicted zscore
Set type: genes predicted for the term from their co-expression with genes already linked to it

Genes (53):
alcamb, arxa, ascl1a, ascl1b, bhlhe22, cdh2, cdon, col4a5, col4a6, crabp2a, cyp26c1, dbx1b, dla, dld, dmbx1a, epha4a, fgfr2, gbx2, gli2a, gli2b, her12, her8a, hmx4, hoxb1a, hoxd4a,
isl2a, lamb1a, mdka, meox1, neurog1, notch3, nr2e1, nr2f1a, nrarpa, olig4, otx2b, pax6a, pax6b, pcdh18b, pitx3, pou3f2b, prom1b, rax, six3b, six6b, smo, sox2, tbx2b, tfap2a, vsx1,
vsx2, wls, yap1

Gene set: presumptive telencephalon
